# Bladder-capillary Endothelial Cell

Organism: Homo sapiens
Source: Enrichr library Tabula Sapiens
Set type: marker genes of a cell type
Resource: https://tabula-sapiens-portal.ds.czbiohub.org/

Genes (100):
- ACTG1 (actin gamma 1)
- B2M (beta-2-microglobulin)
- C11orf96 (chromosome 11 open reading frame 96)
- CALM1 (calmodulin 1)
- CD74 (CD74 molecule)
- CLDN5 (claudin 5)
- EEF1A1 (eukaryotic translation elongation factor 1 alpha 1)
- EIF1 (eukaryotic translation initiation factor 1)
- FAU (FAU ubiquitin like and ribosomal protein S30 fusion)
- FOS (Fos proto-oncogene, AP-1 transcription factor subunit)
- FTH1 (ferritin heavy chain 1)
- FTL (ferritin light chain)
- GAPDH (glyceraldehyde-3-phosphate dehydrogenase)
- GSN (gelsolin)
- H3-3B (H3.3 histone B)
- HLA-A (major histocompatibility complex, class I, A)
- HLA-B (major histocompatibility complex, class I, B)
- HLA-E (major histocompatibility complex, class I, E)
- IFI27 (interferon alpha inducible protein 27)
- IGFBP7 (insulin like growth factor binding protein 7)
- JUN (Jun proto-oncogene, AP-1 transcription factor subunit)
- JUND (JunD proto-oncogene, AP-1 transcription factor subunit)
- MT-ATP6 (mitochondrially encoded ATP synthase 6)
- MT-CO1 (mitochondrially encoded cytochrome c oxidase I)
- MT-CO2 (mitochondrially encoded cytochrome c oxidase II)
- MT-CO3 (mitochondrially encoded cytochrome c oxidase III)
- MT-CYB (mitochondrially encoded cytochrome b)
- MT-ND1 (mitochondrially encoded NADH dehydrogenase 1)
- MT-ND2 (mitochondrially encoded NADH dehydrogenase 2)
- MT-ND3 (mitochondrially encoded NADH dehydrogenase 3)
- MT-ND4 (mitochondrially encoded NADH dehydrogenase 4)
- MT-ND5 (mitochondrially encoded NADH dehydrogenase 5)
- MT2A (metallothionein 2A)
- MYL6 (myosin light chain 6)
- NACA (nascent polypeptide associated complex subunit alpha)
- NFKBIA (NFKB inhibitor alpha)
- PTMA (prothymosin alpha)
- RACK1 (receptor for activated C kinase 1)
- RPL10A (ribosomal protein L10a)
- RPL11 (ribosomal protein L11)
- RPL12 (ribosomal protein L12)
- RPL13A (ribosomal protein L13a)
- RPL14 (ribosomal protein L14)
- RPL15 (ribosomal protein L15)
- RPL18 (ribosomal protein L18)
- RPL18A (ribosomal protein L18a)
- RPL19 (ribosomal protein L19)
- RPL21 (ribosomal protein L21)
- RPL28 (ribosomal protein L28)
- RPL29 (ribosomal protein L29)
- RPL3 (ribosomal protein L3)
- RPL30 (ribosomal protein L30)
- RPL32 (ribosomal protein L32)
- RPL34 (ribosomal protein L34)
- RPL35A (ribosomal protein L35a)
- RPL36 (ribosomal protein L36)
- RPL37 (ribosomal protein L37)
- RPL37A (ribosomal protein L37a)
- RPL39 (ribosomal protein L39)
- RPL41 (ribosomal protein L41)
- RPL5 (ribosomal protein L5)
- RPL6 (ribosomal protein L6)
- RPL7A (ribosomal protein L7a)
- RPL8 (ribosomal protein L8)
- RPL9 (ribosomal protein L9)
- RPLP1 (ribosomal protein lateral stalk subunit P1)
- RPLP2 (ribosomal protein lateral stalk subunit P2)
- RPS11 (ribosomal protein S11)
- RPS13 (ribosomal protein S13)
- RPS14 (ribosomal protein S14)
- RPS15 (ribosomal protein S15)
- RPS15A (ribosomal protein S15a)
- RPS16 (ribosomal protein S16)
- RPS18 (ribosomal protein S18)
- RPS19 (ribosomal protein S19)
- RPS2 (ribosomal protein S2)
- RPS23 (ribosomal protein S23)
- RPS24 (ribosomal protein S24)
- RPS27 (ribosomal protein S27)
- RPS27A (ribosomal protein S27a)
- RPS28 (ribosomal protein S28)
- RPS3 (ribosomal protein S3)
- RPS3A (ribosomal protein S3A)
- RPS4X (ribosomal protein S4 X-linked)
- RPS5 (ribosomal protein S5)
- RPS6 (ribosomal protein S6)
- RPS7 (ribosomal protein S7)
- RPS8 (ribosomal protein S8)
- RPS9 (ribosomal protein S9)
- S100A6 (S100 calcium binding protein A6)
- SOCS3 (suppressor of cytokine signaling 3)
- SPARCL1 (SPARC like 1)
- SRP14 (signal recognition particle 14)
- TM4SF1 (transmembrane 4 L six family member 1)
- TMSB10 (thymosin beta 10)
- TMSB4X (thymosin beta 4 X-linked)
- TPT1 (tumor protein, translationally-controlled 1)
- VIM (vimentin)
- YBX3 (Y-box binding protein 3)
- ZFP36 (ZFP36 zinc finger CCCH-type)
